# primary progressive multiple sclerosis

Organism: Homo sapiens
Source: Alliance of Genome Resources disease annotations
Evidence codes: IAGP association of genotype and phenotype; IEP expression pattern

A multiple sclerosis that is characterized by steady worsening of neurologic functioning, without any distinct relapses or periods of remission. The rate of progression may vary over time, with occasional plateaus or temporary improvements, but the progression is continuous.

Associated genes (10):
- ADAMTS14 (ADAM metallopeptidase with thrombospondin type 1 motif 14): implicated, IAGP PMID:15913795
- BCHE (butyrylcholinesterase): marker, IEP PMID:20122907
- GC (GC vitamin D binding protein): marker, IEP PMID:20093204
- GRN (granulin precursor): implicated, IAGP PMID:20463744 | marker, IEP PMID:21613335
- HLA-DQB1 (major histocompatibility complex, class II, DQ beta 1): implicated, IAGP PMID:19616314
- HLA-DRB1 (major histocompatibility complex, class II, DR beta 1): implicated, IAGP PMID:19616314
- IGFBP3 (insulin like growth factor binding protein 3): marker, IEP PMID:15732261
- IL4R (interleukin 4 receptor): implicated, IAGP PMID:11164908
- MMP9 (matrix metallopeptidase 9): marker, IEP PMID:14504963
- SHH (sonic hedgehog signaling molecule): marker, IEP PMID:12926841

Identifier: DOID:0050784
Synonyms: PPMS; primary-progressive MS; progressive remittent multiple sclerosis
Parent terms: is a multiple sclerosis
